Organism: Homo sapiens
Source: Human Protein Atlas

Genes (1):
- ISYNA1 (inositol-3-phosphate synthase 1)

Gene class: Inositol biosynthesis
